Transcription factor: RBSN (rabenosyn, RAB effector)
Species: Homo sapiens
Database: ChEA3 tissue library, muscle
Content: genes co-expressed with the factor in samples of this tissue

Co-expressed genes (300):
OTUD7B, ZFYVE26, HECTD1, MTMR3, PCM1, GIGYF2, CLASP1, USP24, HERC1, WDR7, MDN1, CEP350, KIF1B, B3GALNT2, NEB, VPS13D, CLASP2, DDI2, HERC2, CDKAL1, ACOX1, PDE4DIP, PPARGC1B, NRDE2, USF3,
UBR2, TTN, ANK2, SSH2, ABCC9, USP47, SETBP1, ROCK2, MTR, ASH1L, DMD, CH17-472G23.4, CMYA5, PTPN4, RP11-766F14.2, ZXDC, DYRK1A, FHIP1A, SFMBT1, UBN2, BRD10, AKAP9, KLHL24, MTPAP, TUT4,
SOX6, CECR2, RALGAPA1, MYPN, TOGARAM1, SMAD4, SNX27, SMYD4, PPP1R9A, ZNF543, PPM1L, SP4, PPARA, FBXW7, RALGAPA2, AKAP6, ZC3H6, BICRAL, USP13, MYOM2, KMT2C, ZBTB44, RASGRP3, MYO9A, SVIL,
MED13, PRKAA2, RMND5A, ZFYVE9, TFDP2, MYOM3, POLR2D, EXOC4, SPATA31G1, STON2, ZNF407, KALRN, NEU3, ESR1, NHLRC2, SMARCA2, ATG2B, ELF2, HIPK3, CEP68, PARD3, TNRC6C, NR3C2, PLEKHM3, GPATCH2L,
HOOK3, MAP2K6, CLIP1, AC096949.1, FGGY, MAP4, HIVEP2, LIMCH1, SHE, INSR, SPTB, TULP4, TAF8, ZZEF1, N4BP2L2, KANSL1L, FOXN3, PLCL2, ZNF236, ZYG11B, BLTP1, UBXN2A, ATP8A1, NRAP, SNX13,
SLCO5A1, ZNF594, SIX4, ZNF507, UBR3, SLC60A2, TNKS2, RREB1, PATJ, UBE3A, TXLNB, ZNF264, TMEM131L, RYR1, ECPAS, AMOTL1, AMFR, PGPEP1, CEP85L, ZFX, GOLGA4, KIF16B, LNPEP, LRRC30, MAP3K4,
ICE2, MYO18B, HTT, BEST3, SLC16A10, GTF2IRD2B, TCP11L2, ELK4, NOL9, PIAS2, CIITA, NCOA2, MRTFB, OBSCN, ZBTB16, RBM15, TDRD3, CACUL1, BRWD1, TMCC1, ICA1L, AC013461.1, SPPL2A, ARID1B, ZNF250,
MED13L, ACAP1, GREB1L, ANO5, SCAF8, RBL1, APPL1, VPS13A, SYNE2, ZBTB37, EEF2K, DAPK2, GCFC2, KLHL8, AFF1, AGBL1, UNC13B, NFIA, NEK4, ATG14, ZBTB20, FRY, VWA8, CDK5RAP2, VPS13C,
KLHL41, TSC1, ARHGAP10, ZNF808, ZNF780B, FBXO40, APC, HOMER2, PEX13, EGF, GTF2IRD2, SLC8A3, TACC2, CACNA1S, PPP1R3A, MRPS30, STYXL2, REV1, PCBD2, ZNF7, EPHB1, MYBPC1, IKZF2, DHODH, CLTCL1,
ZNF774, F8, PPP2R3A, ZXDA, SLC51A, TLN2, ZNF772, KLHL31, ZNF283, SAR1B, KPNA4, ZNF398, AC003989.4, PCMTD1, ZBTB43, TBC1D8, ZNF33A, XIAP, KIAA1217, MDM4, ZNF91, P2RX5-TAX1BP3, FILIP1L, SIM1, SPG11,
RNF115, FNIP1, EXOC8, TTC21B, XIRP2, ZNF573, RNF144B, PKD1L1, RP11-213G2.3, PYGO1, DNHD1, PPM1A, LRRC37A2, CASTOR2, KRT18P31, ADCY2, FAM185A, BCAS3, KIAA0232, LRP6, NT5C1A, TBX15, SOCS7, ZNF844, RP11-175B9.2,
OTUD4, ZBTB25, MAPKAPK5, KIF13A, LRIG2, ZNF652, KAT6A, NSD1, NCOA1, TRIM72, ASB18, USP31, CXCR6, SCAPER, USP15, ZNF680, NCOR1, GAPVD1, GABPB2, BKGD, SALL4P7, VPS8, PCNT, ATF7IP, SHROOM4
